Organism: Schizosaccharomyces pombe
Source: PomBase single-locus phenotype annotations

Genes whose perturbation gives this phenotype (1):
- dcp1 (mRNA-decapping complex regulatory subunit Dcp1): dcp1delta (deletion, transcript expression level) PMID:15671491

Phenotype: abolished nuclear mRNA catabolic process
A cellular process phenotype observed in the vegetative growth phase of the life cycle in which an RNA catabolic process that degrades mRNA encoded in the nucleus does not occur. Total mRNA or a specific mRNA, such as the mRNA transcribed from a gene of interest, may be affected.
Identifier: FYPO:0003934
Synonyms: abolished nuclear mRNA breakdown; abolished nuclear mRNA catabolic process during vegetative growth; abolished nuclear mRNA catabolism; abolished nuclear mRNA degradation; abolished nuclear-transcribed mRNA catabolic process; nuclear mRNA catabolic process abolished
Parent terms: is a abnormal metabolic process; is a cellular metabolism phenotype during vegetative growth
